FAM26E
Homo sapiens, miEAA, NPInter mature

microRNAs (14):
- hsa-miR-138-2-3p
- hsa-miR-1304-5p
- hsa-miR-9-3p
- hsa-miR-30a-3p
- hsa-miR-624-3p
- hsa-miR-4299
- hsa-miR-30b-3p
- hsa-miR-30c-1-3p
- hsa-miR-30e-3p
- hsa-miR-29a-3p
- hsa-miR-137-3p
- hsa-miR-330-3p
- hsa-miR-30d-3p
- hsa-miR-606
